heat sensitivity: increased (part 7 of 10)
Saccharomyces cerevisiae S288C, Saccharomyces Genome Database phenotype annotations

Sensitivity to temperatures that are higher than optimal growth temperature.

Child terms with annotated genes: heat sensitivity: increased (hydrogen peroxide) (1); heat sensitivity: increased (2-deoxy-D-glucose) (1); heat sensitivity: increased (ricinoleic acid) (1); heat sensitivity: increased (glycerol) (1); heat sensitivity: increased ((1->6)-beta-D-glucan) (1); heat sensitivity: increased (glucitol) (1); heat sensitivity: increased (radicicol) (1)

Genes whose perturbation gives this phenotype, continued:
- PAC10 (tubulin-binding prefolding complex subunit PAC10): null, homozygous diploid, systematic mutation set, elevated temperature (37°C) PMID:18780730
- MRP7: null, homozygous diploid, systematic mutation set, elevated temperature (37°C) PMID:18780730
- SNM1: conditional, classical genetics, elevated temperature (37°C), several other alleles show same phenotype PMID:10523674; conditional, large-scale survey, elevated temperature (30°C), no growth PMID:18439903
- SHQ1: conditional, large-scale survey, elevated temperature (37°C), no growth PMID:18439903
- SAC7: null, classical genetics, elevated temperature (37°C), growth rate is significantly slower PMID:2183030
- NSA1: conditional, large-scale survey, elevated temperature (37°C), no growth PMID:18439903
- IRA1: null, heterozygous diploid, systematic mutation set, elevated temperature (37°C) PMID:18780730
- DIS3: conditional, classical genetics, elevated temperature (35°C) PMID:9562621; conditional, large-scale survey, elevated temperature (37°C), no growth; slow growth at 34 deg C PMID:18439903; reduction of function, classical genetics, elevated temperature (37°C) PMID:24150935; 3 more
- IRS4: null, homozygous diploid, systematic mutation set, elevated temperature (37°C) PMID:18780730
- EMC2: null, classical genetics, elevated temperature (37°C) PMID:32494008
- DOM34: null, classical genetics, restrictive temperature (37°C) PMID:29158977
- SSQ1: null, homozygous diploid, systematic mutation set, elevated temperature (37°C) PMID:18780730
- SOP4: null, classical genetics, elevated temperature (37°C) PMID:32494008
- CCT2 (chaperonin-containing T-complex subunit CCT2): conditional, classical genetics, elevated temperature (37°C) PMID:7908441
- VAC14: null, homozygous diploid, systematic mutation set, elevated temperature (37°C) PMID:18780730; null, classical genetics, elevated temperature (37°C), proliferation is heat sensitive PMID:39536411
- ISM1: null, homozygous diploid, systematic mutation set, elevated temperature (37°C) PMID:18780730
- AIM29: null, homozygous diploid, systematic mutation set, elevated temperature (37°C) PMID:18780730
- RPO26: conditional, classical genetics, elevated temperature (37°C) PMID:8887628; conditional, classical genetics, elevated temperature (37°C) PMID:12697831; conditional, classical genetics PMID:25911228
- PAB1: reduction of function, classical genetics PMID:17766253; null, heterozygous diploid, systematic mutation set, elevated temperature (37°C) PMID:18780730
- RPS1A: null, homozygous diploid, systematic mutation set, elevated temperature (37°C) PMID:18780730
- ERG24: null, homozygous diploid, systematic mutation set, elevated temperature (37°C) PMID:18780730
- CCA1: conditional, classical genetics, elevated temperature (34°C) PMID:1448105; conditional, classical genetics, elevated temperature (37°C), similar effects with E189H and E189F; E189Q had a reduced growth rate but was not ts PMID:18302315; conditional, large-scale survey, elevated temperature (37°C), no growth PMID:18439903
- ECM2: null, classical genetics, elevated temperature (33°C) PMID:11158289; null, homozygous diploid, systematic mutation set, elevated temperature (37°C) PMID:18780730; null, systematic mutation set, elevated temperature (39°C), strong heat-sensitivity; absence of growth PMID:20398213; 1 more
- ARB1: repressible, classical genetics, elevated temperature (37°C) PMID:32320318
- AEP2 (Aep2p): null, homozygous diploid, systematic mutation set, elevated temperature (37°C) PMID:18780730
- PRP42: conditional, large-scale survey, elevated temperature (34°C), no growth; slow growth at 32 deg C PMID:18439903
- OLA1: null, classical genetics, YPD | elevated (40°C) PMID:34571008
- GCR2: null, classical genetics, elevated temperature (37°C) PMID:2247062; null, homozygous diploid, systematic mutation set, elevated temperature (37°C) PMID:18780730; null, systematic mutation set, elevated temperature (37°C) PMID:19638689; 1 more
- GSY2: null, systematic mutation set, elevated temperature (39°C), weak heat-sensitivity; formation of smaller colonies than WT PMID:20398213
- NUM1: null, homozygous diploid, systematic mutation set, elevated temperature (37°C) PMID:18780730
- CDC43: conditional, homozygous diploid, elevated temperature (36°C) PMID:2195038
- GSF2: null, homozygous diploid, systematic mutation set, elevated temperature (37°C) PMID:18780730
- MAK3: null, homozygous diploid, systematic mutation set, elevated temperature (37°C) PMID:18780730
- NOP10 (snoRNP complex protein NOP10): overexpression, systematic mutation set, elevated temperature (39°C), exacerbates toxicity PMID:27693355
- DFP2: null, systematic mutation set, elevated temperature (39°C), medium heat-sensitivity PMID:20398213
- SND3: null, homozygous diploid, systematic mutation set, elevated temperature (37°C) PMID:18780730; null, systematic mutation set, elevated temperature (39°C), strong heat-sensitivity; absence of growth PMID:20398213
- ACL4: null, homozygous diploid, systematic mutation set, elevated temperature (37°C) PMID:18780730
- DML1: conditional, large-scale survey, elevated temperature (37°C), no growth PMID:18439903
- STS1: conditional, large-scale survey, elevated temperature (37°C), no growth PMID:18439903
- DDI2: null, systematic mutation set, elevated temperature (37°C) PMID:19638689
- ARC1: null, homozygous diploid, systematic mutation set, elevated temperature (37°C) PMID:18780730
- AAR2: conditional, large-scale survey, elevated temperature (37°C), no growth PMID:18439903
- TFA1: conditional, classical genetics, elevated temperature (37°C) PMID:9271406
- TEF1: null, classical genetics, elevated temperature (37°C) PMID:38360885
- VPS63 (Vps63p): null, systematic mutation set, elevated temperature (37°C) PMID:19638689; null, systematic mutation set, elevated temperature (39°C), strong heat-sensitivity; absence of growth PMID:20398213
- ELF1: null, homozygous diploid, systematic mutation set, elevated temperature (37°C) PMID:18780730
- MCD1: conditional, classical genetics, elevated temperature (36°C) PMID:9491073; conditional, classical genetics, elevated temperature (37°C) PMID:9335334; conditional, large-scale survey, elevated temperature (37°C), no growth PMID:18439903; 2 more
- RPT2: reduction of function, classical genetics, elevated temperature (37°C) PMID:9724628; reduction of function, classical genetics, elevated temperature (37°C) PMID:18174173; reduction of function, classical genetics, elevated temperature (37°C), mutated myristoylation site PMID:23102099
- TOA1: reduction of function, classical genetics, elevated temperature (37°C) PMID:7862117; conditional, large-scale survey, elevated temperature, no growth PMID:18439903
- GCD7 (translation initiation factor eIF2B subunit beta): conditional, large-scale survey, elevated temperature (37°C), very slow growth PMID:18439903; reduction of function, classical genetics, elevated temperature (37°C) PMID:30115954
- CTK3: null, homozygous diploid, systematic mutation set, elevated temperature (37°C) PMID:18780730
- HIR1: null, homozygous diploid, systematic mutation set, elevated temperature (37°C) PMID:18780730
- RRD2: null, homozygous diploid, systematic mutation set, elevated temperature (37°C) PMID:18780730
- SMC5: conditional, classical genetics, elevated temperature (37°C) PMID:15793567; conditional, classical genetics, elevated temperature (36°C), growth absent PMID:16452135; conditional, classical genetics, elevated temperature (37°C), growth defect partially suppressed by RPL19A deletion, in both W303 and S288C PMID:27510371
- RPP1A: null, homozygous diploid, systematic mutation set, elevated temperature (37°C) PMID:18780730; null, systematic mutation set, elevated temperature (39°C), strong heat-sensitivity; absence of growth PMID:20398213
- RPS23B: null, homozygous diploid, systematic mutation set, elevated temperature (37°C) PMID:18780730
- NDC80: conditional, classical genetics, elevated temperature (33°C) PMID:22870406; conditional, classical genetics, elevated temperature (37°C), mutation disrupts an aromatic region near the disordered loop region that is conserved from yeast to PMID:25230952
- RPL6A: null, homozygous diploid, systematic mutation set, elevated temperature (37°C) PMID:18780730
- TMA19 (Tma19p): null, homozygous diploid, systematic mutation set, elevated temperature (37°C) PMID:18780730
- BRL1: conditional, classical genetics, elevated temperature (37°C), slow growth arrest; requires 10 hours PMID:15882446; conditional, classical genetics, elevated temperature (37°C), rapid growth arrest; requires 1 hour PMID:15882446; conditional, large-scale survey, elevated temperature (37°C), no growth PMID:18439903; 4 more
- TIM17: conditional, classical genetics, elevated temperature (37°C) PMID:15797382
- AFT1: overexpression, systematic mutation set, elevated temperature (39°C), exacerbates toxicity PMID:27693355
- SYC1: null, homozygous diploid, systematic mutation set, elevated temperature (37°C) PMID:18780730
- RPL12A: null, homozygous diploid, systematic mutation set, elevated temperature (37°C) PMID:18780730
- ELP6: null, homozygous diploid, systematic mutation set, elevated temperature (37°C) PMID:18780730
- NOB1: conditional, large-scale survey, elevated temperature (37°C), very slow growth PMID:18439903
- MRX8: overexpression, systematic mutation set, elevated temperature (39°C), exacerbates toxicity PMID:27693355
- TAF11: conditional, classical genetics, elevated temperature (37°C) PMID:10521393; conditional, classical genetics, elevated temperature (37°C) PMID:12840001
- DIA4: null, homozygous diploid, systematic mutation set, elevated temperature (37°C) PMID:18780730
- HSH49: null, heterozygous diploid, systematic mutation set, elevated temperature (37°C) PMID:18780730
- FEN2: null, classical genetics, minimal medium | elevated temperature (37°C), null mutant is temperature sensitive at low but not high density; rescued by 5 mM CaCl2 PMID:15020461; null, homozygous diploid, systematic mutation set, elevated temperature (37°C) PMID:18780730
- MPM1 (Mpm1p): null, classical genetics, elevated temperature (39°C) PMID:39853591
- KRE2: null, classical genetics, elevated temperature (37°C), no growth PMID:1541391; null, classical genetics, permissive temperature (30°C), decreased vegetative growth PMID:1541391
- RRN10: null, systematic mutation set, elevated temperature (37°C) PMID:19638689
- SHS1: null, homozygous diploid, systematic mutation set, elevated temperature (37°C) PMID:18780730; null, systematic mutation set, elevated temperature (37°C) PMID:19638689
- APC5: reduction of function, classical genetics, elevated temperature (37°C) PMID:12399376
- ARD1 (peptide alpha-N-acetyltransferase complex A subunit ARD1): null, classical genetics, elevated temperature (38°C) PMID:14517307; null, homozygous diploid, systematic mutation set, elevated temperature (37°C) PMID:18780730; null, systematic mutation set, elevated temperature (37°C) PMID:19638689
- FAB1: null, classical genetics, elevated temperature (37°C), partially suppressed by osmotic support (0.5 M KCl or 1M sorbitol) PMID:7663021; conditional, systematic mutation set, elevated temperature (37°C), asynchronous arrest with increased cell lysis; temperature sensitivity suppressed by osmotic support PMID:7663021; conditional, classical genetics, elevated temperature (38°C) PMID:9763421; 2 more
- YLR269C: null, systematic mutation set, elevated temperature (39°C), weak heat-sensitivity; formation of smaller colonies than WT PMID:20398213
- UBI4 (ubiquitin): null, classical genetics, elevated temperature (38.5°C), hypersensitive to chronic heat stress PMID:3030556; null, classical genetics, elevated temperature (39°C), sensitive to stress, including heat PMID:40992376; reduction of function, classical genetics, elevated temperature (39°C), elimination of the C-terminal asparagine in a strain with only one Ub copy results in sensitivity to PMID:40992376; 3 more
- TIM22: reduction of function, classical genetics, dextrose | elevated temperature (37°C) PMID:32591483; reduction of function, classical genetics, lactate | elevated temperature (37°C) PMID:32591483
- PRE3: conditional, classical genetics, elevated temperature (37°C) PMID:9398670
- RPS4B: null, homozygous diploid, systematic mutation set, elevated temperature (37°C) PMID:18780730
- MHR1: null, homozygous diploid, systematic mutation set, elevated temperature (37°C) PMID:18780730; null, classical genetics, elevated temperature (37°C) PMID:19806183
- RPS27B: null, homozygous diploid, systematic mutation set, elevated temperature (37°C) PMID:18780730
- SEC61: conditional, classical genetics, elevated temperature (37°C), strong Hs growth defect on rich medium PMID:9843581; reduction of function, classical genetics PMID:16822836
- TFB4: conditional, classical genetics, elevated temperature (37°C) PMID:10506223
- VPS65: null, systematic mutation set, elevated temperature (37°C) PMID:19638689; null, systematic mutation set, elevated temperature (39°C), strong heat-sensitivity; absence of growth PMID:20398213
- PRS3: null, classical genetics, minimal medium | elevated temperature (37°C), null mutant is temperature sensitive at low but not high density PMID:15020461; null, classical genetics PMID:15470112; null, homozygous diploid, systematic mutation set, elevated temperature (37°C) PMID:18780730; 1 more
- PWP1: conditional, large-scale survey, elevated temperature (37°C), no growth PMID:18439903
- SRB5: null, classical genetics, elevated temperature (38°C) PMID:12395202; null, classical genetics, elevated temperature (38°C) | sorbitol (1 M) PMID:12395202; null, classical genetics, elevated temperature (37°C) PMID:16964259; 2 more
- VAR1: reduction of function, classical genetics PMID:6250484
- RNY1: null, systematic mutation set, elevated temperature (37°C) PMID:19638689
- TDA5: null, homozygous diploid, systematic mutation set, elevated temperature (37°C) PMID:18780730
- KAP104: null, homozygous diploid, systematic mutation set, elevated temperature (37°C) PMID:18780730
- SAM1: null, homozygous diploid, systematic mutation set, elevated temperature (37°C) PMID:18780730
- PMI40 (mannose-6-phosphate isomerase PMI40): conditional, classical genetics, elevated temperature (37°C), defect is rescued by addition of 5 mM D-mannose PMID:2002003; conditional, large-scale survey, elevated temperature (34°C), no growth PMID:18439903
- SLD2: conditional, classical genetics, elevated temperature (34°C) PMID:9742127
- RGL1: null, homozygous diploid, systematic mutation set, elevated temperature (37°C) PMID:18780730
- EMC10: null, classical genetics, elevated temperature (37°C) PMID:32494008
- VPS34: conditional, classical genetics, elevated temperature (37°C) PMID:7929582; null, classical genetics, elevated temperature PMID:8385367; null, classical genetics, elevated temperature (37°C) PMID:2247081; 2 more
- SPC29: conditional, classical genetics, elevated temperature (36°C), integration of two copies results in a viable, heat sensitive strain PMID:19269975; conditional, classical genetics, elevated temperature (36°C), integration of two copies results in a viable strains that are less heat sensitive than a T240A muta PMID:19269975
- RHO3: conditional, classical genetics, elevated temperature (37°C), similar results seen with the rho3-Ser228 (protein truncated after Ser228) PMID:8852836
- EMI1: null, homozygous diploid, systematic mutation set, elevated temperature (37°C) PMID:18780730
- NAB6: null, classical genetics, elevated temperature (40°C) PMID:22575664
- SEC15: reduction of function, classical genetics PMID:12665530
- HOC1 (alpha-1,6-mannosyltransferase): null, homozygous diploid, systematic mutation set, elevated temperature (37°C) PMID:18780730
- MVD1: conditional, classical genetics, elevated temperature (36°C) PMID:9244250; conditional, large-scale survey, elevated temperature (37°C), no growth; slow growth at 34 deg C PMID:18439903
- HSP82: conditional, classical genetics, elevated temperature (37°C) PMID:7791797; conditional, classical genetics, elevated temperature (33°C) PMID:7791797; dominant negative, classical genetics, restrictive temperature (38°C) PMID:8943039; 2 more
- SNF1: null, systematic mutation set, elevated temperature (39°C), weak heat-sensitivity; formation of smaller colonies than WT PMID:20398213; reduction of function, systematic mutation set, elevated temperature (42°C) PMID:34663920
- IRR1: conditional, classical genetics, elevated temperature (30°C), thermosensitive at 30 and 35 deg C PMID:33404730
- SFP1: null, heterozygous diploid, systematic mutation set, elevated temperature (37°C) PMID:18780730
- NVJ2: reduction of function, systematic mutation set, elevated temperature (39°C) PMID:34663920; reduction of function, systematic mutation set, elevated temperature (42°C) PMID:34663920
- RFU1: overexpression, classical genetics, elevated temperature (39.5°C) PMID:19410548
- HRR25: overexpression, classical genetics, elevated temperature (35°C), minor inhibition of growth when overexpressed in a wt background PMID:9920934; conditional, classical genetics, elevated temperature (38°C), no growth at 38 deg C; partially rescued by 1 M sorbitol PMID:12756531; conditional, large-scale survey, elevated temperature (37°C), no growth PMID:18439903; 1 more
- GLE2: null, classical genetics PMID:16361228; null, homozygous diploid, systematic mutation set, elevated temperature (37°C) PMID:18780730
- MNN2: null, systematic mutation set, elevated temperature (39°C), weak heat-sensitivity; formation of smaller colonies than WT PMID:20398213
- BSC1: null, homozygous diploid, systematic mutation set, elevated temperature (37°C) PMID:18780730
- BCD1: conditional, large-scale survey, elevated temperature (37°C), no growth PMID:18439903
- CAT5: null, homozygous diploid, systematic mutation set, elevated temperature (37°C) PMID:18780730; null, systematic mutation set, elevated temperature (39°C), weak heat-sensitivity; formation of smaller colonies than WT PMID:20398213
- SEM1: null, homozygous diploid, systematic mutation set, elevated temperature (37°C) PMID:18780730; null, classical genetics, elevated temperature (37°C) PMID:19217412; null, systematic mutation set, elevated temperature (39°C), medium heat-sensitivity PMID:20398213
- ENP2: conditional, large-scale survey, elevated temperature (34°C), no growth PMID:18439903
- GLC7: conditional, classical genetics, elevated temperature (37°C), rapid, complete arrest of proliferation PMID:7791785; reduction of function, classical genetics, elevated temperature (37°C) PMID:18627629; conditional, classical genetics, elevated temperature (37°C) PMID:20483956; 1 more
- DAD1: conditional, large-scale survey, elevated temperature (37°C), no growth PMID:18439903
- RPF1: conditional, classical genetics, elevated temperature (37°C) PMID:16581791; conditional, large-scale survey, elevated temperature (37°C), no growth PMID:18439903
- MRPL3 (mitochondrial 54S ribosomal protein mL44 MRPL3): reduction of function, classical genetics, YPD | elevated temperature (37°C) PMID:38950860
- RPA135: conditional, classical genetics, elevated temperature (36°C) PMID:1871118
- NDC1: null, heterozygous diploid, systematic mutation set, elevated temperature (37°C) PMID:18780730; conditional, classical genetics, elevated temperature (37°C) PMID:24515347
- VPS27: null, homozygous diploid, systematic mutation set, elevated temperature (37°C) PMID:18780730
- LCB2: conditional, classical genetics, elevated temperature (37°C) PMID:22586268
- ATP12 (ATP synthase complex assembly protein ATP12): null, homozygous diploid, systematic mutation set, elevated temperature (37°C) PMID:18780730
- IPK1: null, classical genetics PMID:10390371
- RIM1: null, homozygous diploid, systematic mutation set, elevated temperature (37°C) PMID:18780730
- CHL1: null, homozygous diploid, systematic mutation set, elevated temperature (37°C) PMID:18780730; reduction of function, systematic mutation set, elevated temperature (37°C) PMID:34663920; reduction of function, systematic mutation set, elevated temperature (39°C) PMID:34663920; 1 more
- MNN11: null, homozygous diploid, systematic mutation set, elevated temperature (37°C) PMID:18780730; null, systematic mutation set, elevated temperature (37°C) PMID:19638689; null, systematic mutation set, elevated temperature (39°C), strong heat-sensitivity; absence of growth PMID:20398213
- SOH1: null, homozygous diploid, systematic mutation set, elevated temperature (37°C) PMID:18780730
- GAL80: conditional, classical genetics, elevated temperature (35°C) PMID:207666
- NSE5 (Smc5-Smc6 complex subunit NSE5): conditional, large-scale survey, elevated temperature (37°C), no growth PMID:18439903
- YGL188C-A: null, homozygous diploid, systematic mutation set, elevated temperature (37°C) PMID:18780730
- RSA1: null, homozygous diploid, systematic mutation set, elevated temperature (37°C) PMID:18780730; null, systematic mutation set, elevated temperature (37°C) PMID:19638689; null, systematic mutation set, elevated temperature (39°C), strong heat-sensitivity; absence of growth PMID:20398213
- HTL1: null, classical genetics, elevated temperature (37°C) PMID:12684875; null, homozygous diploid, systematic mutation set, elevated temperature (37°C) PMID:18780730; null, systematic mutation set, elevated temperature (39°C), strong heat-sensitivity; absence of growth PMID:20398213
- ERO1: conditional, classical genetics, elevated temperature (37°C) PMID:20438816
- YMR135W-A: overexpression, systematic mutation set, elevated temperature (39°C), exacerbates toxicity PMID:27693355
- TCD1: null, homozygous diploid, systematic mutation set, elevated temperature (37°C) PMID:18780730
- JIP5: conditional, large-scale survey, elevated temperature (34°C), no growth PMID:18439903
- RPB10: conditional, classical genetics, elevated temperature (37°C) PMID:10085073
- PDX1: null, homozygous diploid, systematic mutation set, elevated temperature (37°C) PMID:18780730
- MAF1: overexpression, systematic mutation set, elevated temperature (39°C), exacerbates toxicity PMID:27693355
- SEH1: overexpression, systematic mutation set, elevated temperature (39°C), exacerbates toxicity PMID:27693355
- RLF2: null, homozygous diploid, systematic mutation set, elevated temperature (37°C) PMID:18780730
- HSC82: null, classical genetics, restrictive temperature (37°C) PMID:29158977; reduction of function, classical genetics, restrictive temperature (37°C), growth absent PMID:37120429
- TRK1: null, homozygous diploid, systematic mutation set, elevated temperature (37°C) PMID:18780730
- UFE1: conditional, classical genetics, elevated temperature (37°C) PMID:9214619
- YVH1 (tyrosine protein phosphatase YVH1): null, homozygous diploid, systematic mutation set, elevated temperature (37°C) PMID:18780730
- CWC22: conditional, large-scale survey, elevated temperature (37°C), no growth PMID:18439903
- VPS36: null, homozygous diploid, systematic mutation set, elevated temperature (37°C) PMID:18780730
- PSD1: reduction of function, classical genetics, elevated temperature (37°C) PMID:30459179
- CDC36: conditional, classical genetics, elevated temperature (35°C) PMID:7002718
- HNT3: null, systematic mutation set, elevated temperature (39°C), medium heat-sensitivity PMID:20398213
- PET309: null, homozygous diploid, systematic mutation set, elevated temperature (37°C) PMID:18780730
- PLC1: conditional, classical genetics, elevated temperature (38°C) PMID:8391635; null, classical genetics, elevated temperature (38°C) PMID:8391635; null, classical genetics, elevated temperature (37°C) PMID:8395015; 2 more
- CIN8 (kinesin motor protein CIN8): null, classical genetics, elevated temperature (38°C) PMID:16362369; null, homozygous diploid, systematic mutation set, elevated temperature (37°C) PMID:18780730; null, systematic mutation set, elevated temperature (37°C) PMID:19638689
- SUP45: conditional, classical genetics, elevated temperature (37°C) PMID:15228544
- ELM1 (serine/threonine protein kinase ELM1): null, homozygous diploid, systematic mutation set, elevated temperature (37°C) PMID:18780730; null, systematic mutation set, elevated temperature (37°C) PMID:19638689; null, systematic mutation set, elevated temperature (39°C), weak heat-sensitivity; formation of smaller colonies than WT PMID:20398213; 2 more
- CDC20: conditional, classical genetics, elevated temperature (37°C) PMID:9560388; conditional, classical genetics, elevated temperature (36°C) PMID:17248617
- TEL1: conditional, classical genetics, elevated temperature (37°C), slow growth after 80-100 generations as telomeres shorten PMID:8649421
- TAH18: conditional, classical genetics, elevated temperature (37°C) PMID:19194512; reduction of function, classical genetics, elevated temperature (37°C) PMID:19194512
- NFU1: null, homozygous diploid, systematic mutation set, elevated temperature (37°C) PMID:18780730
- SWD3: null, homozygous diploid, systematic mutation set, elevated temperature (37°C) PMID:18780730
- GET3 (guanine nucleotide exchange factor GET3): null, homozygous diploid, systematic mutation set, elevated temperature (37°C) PMID:18780730; null, classical genetics, elevated temperature (40°C) PMID:21619481; null, classical genetics, elevated temperature (37°C) PMID:23045389
- TOR2: conditional, classical genetics, restrictive temperature (37°C) PMID:26700129; reduction of function, classical genetics, elevated temperature (37°C), growth defects at 37°C PMID:38415789
- NPA3: conditional, large-scale survey, elevated temperature (37°C), slow growth PMID:18439903; conditional, classical genetics, elevated temperature (34°C), temperature sensitive PMID:39642114
- CHC1: null, classical genetics, elevated temperature (37°C) PMID:27062026
- MRM2: null, classical genetics, on glycerol-containing media PMID:11867542; null, homozygous diploid, systematic mutation set, elevated temperature (37°C) PMID:18780730
- UBC8: null, homozygous diploid, systematic mutation set, elevated temperature (37°C) PMID:18780730
- CLB2: null, systematic mutation set, elevated temperature (39°C), weak heat-sensitivity; formation of smaller colonies than WT PMID:20398213
- PFK1: null, homozygous diploid, systematic mutation set, elevated temperature (37°C) PMID:18780730
- ILM1: null, homozygous diploid, systematic mutation set, elevated temperature (37°C) PMID:18780730; null, systematic mutation set, elevated temperature (39°C), medium heat-sensitivity PMID:20398213
- LEO1: null, homozygous diploid, systematic mutation set, elevated temperature (37°C) PMID:18780730; null, systematic mutation set, elevated temperature (37°C) PMID:19638689; null, systematic mutation set, elevated temperature (39°C), medium heat-sensitivity PMID:20398213
- SNF6: null, homozygous diploid, systematic mutation set, elevated temperature (37°C) PMID:18780730; null, classical genetics, elevated temperature (37°C) PMID:20190278
- PRO3: conditional, large-scale survey, elevated temperature (34°C), no growth PMID:18439903
- RPL2B: null, homozygous diploid, systematic mutation set, elevated temperature (37°C) PMID:18780730; null, classical genetics, YPGly | elevated temperature (35°C) PMID:29118025
- MDM30: null, homozygous diploid, systematic mutation set, elevated temperature (37°C) PMID:18780730
- GAB1: conditional, classical genetics, elevated temperature (37°C) PMID:15075373
- YIL014C-A: null, homozygous diploid, systematic mutation set, elevated temperature (37°C) PMID:18780730
- CDC3: conditional, classical genetics, elevated temperature (36°C) PMID:17248617; conditional, classical genetics, elevated temperature (34°C) PMID:31990274; reduction of function, classical genetics, elevated temperature (37°C), increased temperature sensitivity PMID:40137961
- ARO1: null, systematic mutation set, elevated temperature (37°C) PMID:19638689
- SUB1 (chromatin-binding transcription coactivator SUB1): null, systematic mutation set, elevated temperature (39°C), weak heat-sensitivity; formation of smaller colonies than WT PMID:20398213; null, classical genetics, elevated temperature (40°C) PMID:22575664
- MCM10: conditional, classical genetics, elevated temperature (37°C) PMID:10783164; conditional, classical genetics, elevated temperature (37°C) PMID:1514326; conditional, classical genetics, elevated temperature (35°C) PMID:27134171
- ATP7 (F1F0 ATP synthase subunit d): null, homozygous diploid, systematic mutation set, elevated temperature (37°C) PMID:18780730; null, systematic mutation set, elevated temperature (39°C), weak heat-sensitivity; formation of smaller colonies than WT PMID:20398213
- RRN6: conditional, classical genetics, elevated temperature (36°C) PMID:1871118
- EXO70: conditional, classical genetics, elevated temperature (35°C) PMID:17339375; conditional, classical genetics, elevated temperature (37°C) PMID:19955214
- SAM50: conditional, classical genetics, elevated temperature (37°C) PMID:14570913; conditional, classical genetics, elevated temperature (37°C) PMID:14699090; conditional, classical genetics, elevated temperature (37°C) PMID:17190789
- RPL9A: null, systematic mutation set, elevated temperature (39°C), weak heat-sensitivity; formation of smaller colonies than WT PMID:20398213
